dicarboxylic acid transport (GO:0006835)
Drosophila melanogaster, FlyEnrichr library GO Biological Process 2018

Set type: genes annotated to a Gene Ontology biological process

Genes (10):
CG18418, CG1907, CG7514, CG8026, dmGlut, Eaat1, GC1, GC2, Prestin, VGlut
